GO term: T cell mediated cytotoxicity directed against tumor cell target
Species: Rattus norvegicus
Database: Gene Ontology annotations
Description: The directed killing of a tumor cell by a T cell through the release of granules containing cytotoxic mediators or through the engagement of death receptors.
Identifier: GO:0002419
Synonyms: T lymphocyte mediated cytotoxicity directed against tumor cell target; T-cell mediated cytotoxicity directed against tumor cell target; T-lymphocyte mediated cytotoxicity directed against tumor cell target
Parent terms: is a T cell mediated cytotoxicity; is a T cell mediated immune response to tumor cell
Aspect: biological process
Evidence codes: ISO sequence orthology

Genes annotated directly (1):
- RT1-CE16 (RT1 class I, locus CE16): involved in, ISO
